MP:0008140 podocyte foot process effacement
Mus musculus, Enrichr library MGI Mammalian Phenotype 2017

Set type: genes associated with a phenotype

Genes (22):
Actn4, Ampd2, Col17a1, Col18a1, Col4a3, Col4a4, Col4a5, Crim1, Fas, Gne, Grm1, Gstk1, Hprt1, Itga1, Magi2, Myh9, Nphs1, Nphs2, Pik3c2a, Rrm2b, THUMPD3-AS1, Wt1
